# Cenpo

Organism: Mus musculus
Source: miEAA, NPInter mature

microRNAs (20):
mmu-miR-106a-5p, mmu-miR-17-3p, mmu-miR-6389, mmu-miR-488-3p, mmu-miR-93-3p, mmu-miR-301a-3p, mmu-miR-22-3p, mmu-miR-130b-3p, mmu-miR-20b-3p, mmu-miR-301b-3p, mmu-miR-691, mmu-miR-328-3p, mmu-miR-721, mmu-miR-291b-3p, mmu-miR-20a-3p, mmu-miR-6383, mmu-miR-130a-3p, mmu-miR-106b-3p, mmu-miR-6341, mmu-miR-130c
